Gene list: determination of bilateral symmetry
Species: Homo sapiens
Database: Harmonizome dataset GO Biological Process Annotations 2025
Description: The establishment of an organism's body plan or part of an organism with respect to a single longitudinal plane. The pattern can either be symmetric, such that the halves are mirror images, or asymmetric where the pattern deviates from this symmetry. (Gene Ontology, GO_0009855)
Link: http://amigo.geneontology.org/amigo/term/GO:0009855
Set type: biological process
Association: gene-biological process associations from curated gene annotations
Measurement: association by literature curation

Genes (32):
- DAND5 (DAN domain BMP antagonist family member 5)
- ARL6 (ARF like GTPase 6)
- NOTCH1 (notch receptor 1)
- DLL1 (delta like canonical Notch ligand 1)
- DNAI2 (dynein axonemal intermediate chain 2)
- ODAD2 (outer dynein arm docking complex subunit 2)
- KIF3B (kinesin family member 3B)
- MMP21 (matrix metallopeptidase 21)
- DNAAF4 (dynein axonemal assembly factor 4)
- PIERCE1 (piercer of microtubule wall 1)
- TBX1 (T-box transcription factor 1)
- GALNT11 (polypeptide N-acetylgalactosaminyltransferase 11)
- ODAD3 (outer dynein arm docking complex subunit 3)
- ZIC3 (Zic family zinc finger 3)
- MKKS (MKKS centrosomal shuttling protein)
- STIL (STIL centriolar assembly protein)
- CFC1 (cryptic, EGF-CFC family member 1)
- CFAP53 (cilia and flagella associated protein 53)
- NPHP3 (nephrocystin 3)
- PITX2 (paired like homeodomain 2)
- PRKD2 (protein kinase D2)
- CRIPTO3 (cripto, EGF-CFC family member 3)
- CFC1B (cryptic, EGF-CFC family member 1B)
- DNAH5 (dynein axonemal heavy chain 5)
- DNAH11 (dynein axonemal heavy chain 11)
- PIERCE2 (piercer of microtubule wall 2)
- LEFTY1 (left-right determination factor 1)
- FOXJ1 (forkhead box J1)
- DNAI1 (dynein axonemal intermediate chain 1)
- BBS7 (Bardet-Biedl syndrome 7)
- CITED2 (Cbp/p300 interacting transactivator with ED-rich tail 2)
- DNAAF19 (dynein axonemal assembly factor 19)
